Organism: Homo sapiens
Source: Harmonizome dataset Pathway Commons Protein-Protein Interactions
Set type: interacting protein
Association: protein-protein associations from low-throughput or high-throughput protein-protein interaction data
Measurement: association by data aggregation

Genes (16):
ZNF165, CEP70, CDK6, TRAF2, KXD1, TRIM37, ZBTB43, ELOB, COIL, CBX5, HECW2, DVL2, CALCOCO2, KRTAP4-12, ELOC, SOHLH2

Gene set: TCEB3B
transcription elongation factor B polypeptide 3B (elongin A2). This gene encodes the transcriptionally active subunit of the SIII (or elongin) transcription elongation factor complex, which also includes two regulatory subunits, elongins B and C. This complex acts to increase the rate of RNA chain elongation by RNA polymerase II by suppressing transient pausing of the polymerase at many sites along the DNA template. Whereas a related protein with similar function, elongin A, is ubiquitously expressed, the encoded protein is specifically expressed in the testis, suggesting it may have a role in spermatogenesis. [provided by RefSeq, Jul 2008] (NCBI Entrez Gene Database, 51224)
Link: http://www.ncbi.nlm.nih.gov/gene/51224
